adenine metabolic process
Aspergillus nidulans FGSC A4, Gene Ontology annotations

The chemical reactions and pathways involving adenine, 6-aminopurine, one of the five main bases found in nucleic acids and a component of numerous important derivatives of its corresponding ribonucleoside, adenosine.

Identifier: GO:0046083
Synonyms: adenine metabolism
Parent terms: is a purine nucleobase metabolic process
Child terms with annotated genes: adenine catabolic process (1); adenine biosynthetic process (4)
Aspect: biological process
Evidence codes: IEA electronic annotation

Genes annotated directly (1):
- ANIA_10837 (amidophosphoribosyltransferase): involved in, IEA

Further genes annotated to more specific terms (5):
- ade1 (bifunctional aminoimidazole ribotide synthase/glycinamide ribotide synthase)
- ANIA_04739 (phosphoribosylaminoimidazolesuccinocarboxamide synthase)
- ANIA_10753 (phosphoribosylglycinamide formyltransferase)
- aah1 (adenine deaminase nadA)
- ANIA_09083 (adenine phosphoribosyltransferase APT1)
